RP11-154D17.1
Homo sapiens, miEAA, NPInter mature

microRNAs (6):
hsa-miR-376b-3p hsa-miR-154-3p hsa-miR-376c-3p hsa-miR-5590-3p hsa-miR-376a-3p hsa-miR-487a-3p
